Phenotype: chemical compound accumulation: decreased (cysteine)
Species: Saccharomyces cerevisiae S288C
Database: Saccharomyces Genome Database phenotype annotations
Parent terms: is a chemical compound accumulation: decreased

Genes whose perturbation gives this phenotype (2):
- CRD1 (cardiolipin synthase): null, classical genetics, intracellular levels of cysteine reduced by 21.21% relative to wt PMID:31672571
- CDC48 (AAA family ATPase CDC48): conditional, classical genetics, 0.52-fold decrease in cysteine relative to wt PMID:36761826
